microRNA set: positive regulation of epithelial cell differentiation (GO:0030858)
Species: Mus musculus
Database: miEAA, GO Annotations indirect mature

microRNAs (39):
- mmu-miR-1897-5p
- mmu-miR-690
- mmu-miR-202-5p
- mmu-miR-129-5p
- mmu-miR-369-3p
- mmu-miR-3473c
- mmu-miR-378b
- mmu-miR-134-5p
- mmu-miR-106b-5p
- mmu-miR-203-5p
- mmu-miR-145a-5p
- mmu-miR-124-5p
- mmu-miR-27a-3p
- mmu-miR-324-3p
- mmu-miR-20a-5p
- mmu-miR-362-5p
- mmu-miR-541-5p
- mmu-miR-343
- mmu-miR-291a-3p
- mmu-miR-374b-5p
- mmu-miR-17-5p
- mmu-miR-501-5p
- mmu-miR-202-3p
- mmu-miR-712-5p
- mmu-miR-434-3p
- mmu-miR-9-5p
- mmu-miR-295-5p
- mmu-miR-687
- mmu-miR-709
- mmu-miR-185-5p
- mmu-miR-680
- mmu-miR-21a-5p
- mmu-miR-138-5p
- mmu-miR-200c-3p
- mmu-miR-294-5p
- mmu-miR-124-3p
- mmu-miR-29b-3p
- mmu-miR-200a-3p
- mmu-miR-7a-5p
